hoxc11
Homo sapiens, Harmonizome dataset GeneRIF Biological Term Annotations

homeobox C11. This gene belongs to the homeobox family of genes. The homeobox genes encode a highly conserved family of transcription factors that play an important role in morphogenesis in all multicellular organisms. Mammals possess four similar homeobox gene clusters, HOXA, HOXB, HOXC and HOXD, which are located on different chromosomes and consist of 9 to 11 genes arranged in tandem. This gene is one of several homeobox HOXC genes located in a cluster on chromosome 12. The product of this gene binds to a promoter element of the lactase-phlorizin hydrolase. It also may play a role in early intestinal development. An alternatively spliced variant encoding a shorter isoform has been described but its full-length nature has not been determined. [provided by RefSeq, Jul 2008] (NCBI Entrez Gene Database, 3227)

Set type: biological term
Association: gene-biological term associations from literature-supported statements describing functions of genes
Measurement: association by literature curation

Genes (2):
HOXC11, NCOA1
